Organism: Homo sapiens
Source: DSigDB
Evidence: ChEMBL activity

Targets (2):
- DRD1 (dopamine receptor D1): Potency 8912.5 nM
- MAPT (microtubule associated protein tau): Potency 3981.1 nM; Potency 3162.3 nM

Compound: dihydroergotamine
